# nuclear-transcribed mRNA catabolic process, non-stop decay (GO:0070481)

Organism: Saccharomyces cerevisiae
Source: YeastEnrichr library GO Biological Process 2018
Set type: genes annotated to a Gene Ontology biological process

Genes (20):
CSL4, HTZ1, YGR122W, SKI8, SSN3, SKI2, SKI6, RRP43, RRP45, MTR3, RRP4, RRP42, IPK1, RRP40, RRP46, SKI7, SIR3, IRC25, DIS3, SKI3
